trans-feruloyl-CoA synthase activity
Arabidopsis thaliana, Gene Ontology annotations

Catalysis of the reaction: ATP + CoA + trans-ferulate = (E)-feruloyl-CoA + ADP + phosphate. ADP + phosphate or AMP + diphosphate may be formed in this reaction.

Identifier: GO:0050563
Parent terms: is a CoA-ligase activity
Aspect: molecular function
Evidence codes: EXP inferred from experiment; IEA electronic annotation

Genes annotated directly (4):
- 4CL1 (4-coumarate:CoA ligase 1): enables, EXP PMID:10417722; IEA
- 4CL3 (4-coumarate:CoA ligase 3): enables, EXP PMID:10417722; IEA
- 4CL5 (4-coumarate:CoA ligase 5): enables, EXP PMID:14769935; IEA
- AT4G19010 (AMP-dependent synthetase and ligase family protein): enables, EXP PMID:24838974; IEA
